# SDHD

Organism: Homo sapiens
Source: Harmonizome dataset Pathway Commons Protein-Protein Interactions
Set type: interacting protein
Association: protein-protein associations from low-throughput or high-throughput protein-protein interaction data
Measurement: association by data aggregation

succinate dehydrogenase complex, subunit D, integral membrane protein. This gene encodes a member of complex II of the respiratory chain, which is responsible for the oxidation of succinate. The encoded protein is one of two integral membrane proteins anchoring the complex to the matrix side of the mitochondrial inner membrane. Mutations in this gene are associated with the formation of tumors, including hereditary paraganglioma. Transmission of disease occurs almost exclusively through the paternal allele, suggesting that this locus may be maternally imprinted. There are pseudogenes for this gene on chromosomes 1, 2, 3, 7, and 18. Alternative splicing results in multiple transcript variants. [provided by RefSeq, Feb 2013] (NCBI Entrez Gene Database, 6392)

Genes (15):
- SDHC (succinate dehydrogenase complex subunit C)
- NRF1 (nuclear respiratory factor 1)
- TAF1 (TATA-box binding protein associated factor 1)
- TUFM (Tu translation elongation factor, mitochondrial)
- HSPA9 (heat shock protein family A (Hsp70) member 9)
- MYC (MYC proto-oncogene, bHLH transcription factor)
- SDHB (succinate dehydrogenase complex iron sulfur subunit B)
- FLOT1 (flotillin 1)
- FLOT2 (flotillin 2)
- SLC25A5 (solute carrier family 25 member 5)
- HSPD1 (heat shock protein family D (Hsp60) member 1)
- PHB1 (prohibitin 1)
- ATP5F1B (ATP synthase F1 subunit beta)
- ATP5F1A (ATP synthase F1 subunit alpha)
- SDHA (succinate dehydrogenase complex flavoprotein subunit A)

Link: http://www.ncbi.nlm.nih.gov/gene/6392
